# distal arthrogryposis

Organism: Mus musculus
Source: Alliance of Genome Resources disease annotations
Evidence codes: IEA electronic annotation; TAS traceable author statement

A muscle tissue disease characterized by congenital joint contractures of hand and feet.

Associated genes (20):
- Tnni2 (troponin I, skeletal, fast 2): implicated, TAS (Tnni2<tm1Sgao>) PMID:25340332
- Myh15 (myosin, heavy chain 15): implicated via orthology, IEA based on Mhc (Dme)
- Fbn2 (fibrillin 2): implicated, TAS (Fbn2<fp-4J>) PMID:25917818; TAS (Fbn2<tm1Rmz>) PMID:11470817; TAS (Fbn2<mz>) PMID:20161761; 1 more
- Myh7 (myosin, heavy polypeptide 7, cardiac muscle, beta): implicated via orthology, IEA based on Mhc (Dme), smyhc1 (Dre)
- Myh2 (myosin, heavy polypeptide 2, skeletal muscle, adult): implicated via orthology, IEA based on Mhc (Dme)
- Tpm2 (tropomyosin 2, beta): implicated via orthology, IEA based on TPM2 (Hsa)
- Myh13 (myosin, heavy polypeptide 13, skeletal muscle): implicated via orthology, IEA based on Mhc (Dme)
- Piezo2 (piezo-type mechanosensitive ion channel component 2): implicated via orthology, IEA based on PIEZO2 (Hsa)
- b2b2966Clo: implicated, TAS (b2b2966Clo)
- Zbtb42 (zinc finger and BTB domain containing 42): implicated via orthology, IEA based on zbtb42 (Dre)
- Met (met proto-oncogene, receptor tyrosine kinase): implicated via orthology, IEA based on MET (Hsa)
- Ecel1 (endothelin converting enzyme-like 1): implicated, TAS (Ecel1<em1Hiki>) PMID:26951213; TAS (Ecel1<tm1Hiki>) PMID:26951213
- Adamts15 (ADAM metallopeptidase with thrombospondin type 1 motif 15): implicated via orthology, IEA based on ADAMTS15 (Hsa)
- Myh7b (myosin, heavy chain 7B, cardiac muscle, beta): implicated via orthology, IEA based on Mhc (Dme)
- Myh1 (myosin, heavy polypeptide 1, skeletal muscle, adult): implicated via orthology, IEA based on Mhc (Dme)
- Mybpc1 (myosin binding protein C, slow-type): implicated via orthology, IEA based on mybpc1 (Dre)
- Myh3 (myosin, heavy polypeptide 3, skeletal muscle, embryonic): implicated via orthology, IEA based on Mhc (Dme)
- Myh6 (myosin, heavy polypeptide 6, cardiac muscle, alpha): implicated via orthology, IEA based on Mhc (Dme), smyhc1 (Dre)
- Myh4 (myosin, heavy polypeptide 4, skeletal muscle): implicated via orthology, IEA based on Mhc (Dme)
- Myh8 (myosin, heavy polypeptide 8, skeletal muscle, perinatal): implicated via orthology, IEA based on Mhc (Dme)

Shown not to apply (2):
- sy (shaker-with-syndactylism deletion region): not implicated, TAS (sy) PMID:11285249
- Fbn2 : not implicated, TAS (Fbn2<fp>) PMID:11285249; TAS (Fbn2<fp-2J>) PMID:11285249

Further genes annotated to more specific terms (6):
Cyfip1, Magel2, Mylpf, Piezo1, Tnnt3, Uba1

Identifier: DOID:0050646
Synonyms: distal arthrogryposis multiplex congenita
Parent terms: is a arthrogryposis multiplex congenita; is a muscle tissue disease
Child terms with annotated genes: distal arthrogryposis type 5D (1); congenital contractural arachnodactyly (1); distal arthrogryposis type 1 (13); distal arthrogryposis type 7 (1); Freeman-Sheldon syndrome (10); distal arthrogryposis type 3 (1); distal arthrogryposis type 5 (2); Schaaf-Yang syndrome (2); X-linked spinal muscular atrophy 2 (1); Distal Arthrogryposis Type 2 (13)
